# cyclohexanol dehydrogenase activity

Organism: Macaca mulatta
Source: Gene Ontology annotations
Aspect: molecular function
Evidence codes: IEA electronic annotation

Catalysis of the reaction: cyclohexanol + NAD+ = cyclohexanone + NADH + H+.

Genes annotated directly (2):
- ADH1A2 (alcohol dehydrogenase 1A2 (class I), alpha polypeptide): enables, IEA
- ADH5 (alcohol dehydrogenase 5 (class III), chi polypeptide): enables, IEA

Identifier: GO:0018460
Parent terms: is a oxidoreductase activity, acting on the CH-OH group of donors, NAD or NADP as acceptor
